# miRNA-mediated gene silencing by inhibition of translation

Organism: Rattus norvegicus
Source: Gene Ontology annotations
Aspect: biological process
Evidence codes: IBA biological aspect of ancestor; IDA direct assay; IEA electronic annotation; IMP mutant phenotype; ISO sequence orthology; ISS sequence or structural similarity

An RNA interference pathway in which microRNAs (miRNAs) block the translation of target mRNAs into proteins. Once incorporated into a RNA-induced silencing complex (RISC), a miRNA will typically mediate repression of translation if the miRNA imperfectly base-pairs with the 3' untranslated regions of target mRNAs.

Genes annotated directly (31):
- Ago2 (argonaute RISC catalytic component 2): involved in, ISS; IEA; ISO
- Ajuba (ajuba LIM protein): involved in, ISS; IBA; IEA; ISO
- Eif6 (eukaryotic translation initiation factor 6): involved in, ISS; ISO
- Limd1 (LIM domain containing 1): involved in, ISS; IBA; IEA; ISO
- Mir1 (microRNA 1): involved in, IDA (has input Gja1; occurs in regular ventricular cardiac myocyte; causally upstream of regulation of heart rate; has input Kcnj2; occurs in regular ventricular cardiac myocyte) PMID:17401374; IDA (has input Bcl2) PMID:25008997; ISO
- Mir101a (microRNA 101a): involved in, IMP (causally upstream of negative regulation of amyloid precursor protein catabolic process; has input UniProtKB:F1LVV3; occurs in hippocampal neuron) PMID:24592211; ISO
- Mir103a1 (microRNA 103a-1): involved in, IDA (has input Fadd; positively regulates necroptotic process) PMID:26038570; ISO
- Mir103a2 (microRNA 103a-2): involved in, IDA (has input Fadd; positively regulates necroptotic process) PMID:26038570; ISO
- Mir107 (microRNA 107): involved in, IDA (has input Fadd; positively regulates necroptotic process) PMID:26038570; ISO
- Mir125a (microRNA 125a): acts upstream of or within, ISO | involved in, ISO
- Mir143 (microRNA 143): acts upstream of or within, ISO | involved in, IMP (has input Elk1; occurs in aortic smooth muscle cell) PMID:19578358
- Mir145 (microRNA 145): involved in, IDA (has input Klf5; occurs in vascular associated smooth muscle cell; positively regulates cardiac vascular smooth muscle cell differentiation) PMID:19542014; IMP (has input Klf4; occurs in aortic smooth muscle cell) PMID:19578358; IDA (has input Camk2d; occurs in cardiac muscle cell; part of cellular response to calcium ion) PMID:23702479; ISO
- Mir153 (microRNA 153): involved in, IDA (has input Kcnq4; occurs in mesenteric artery) PMID:27389411
- Mir15b (microRNA 15b): involved in, IDA (has input Tgfbr1; occurs in cardiac muscle cell; has input Tgfbr3; occurs in cardiac muscle cell) PMID:25103110; ISO
- Mir181c (microRNA 181c): involved in, IDA (has input mt-Co1; occurs in mitochondrion; occurs in regular ventricular cardiac myocyte; positively regulates reactive oxygen species metabolic process) PMID:22518031; ISO
- Mir182 (microRNA 182): involved in, IDA (has input Fgf9; occurs in vascular associated smooth muscle cell) PMID:28259995; ISO
- Mir186 (microRNA 186): acts upstream of or within, ISO
- Mir1a-1 (microRNA 1a-1): involved in, IDA (has input Calm2; occurs in regular ventricular cardiac myocyte; has input UniProtKB:P0DP29; occurs in regular ventricular cardiac myocyte) PMID:19188439; ISO
- Mir21 (microRNA 21): involved in, IDA (has input Spry1; occurs in fibroblast of cardiac tissue) PMID:19043405; ISO
- Mir221 (microRNA 221): involved in, IDA (has input UniProtKB:Q69DC1; regulates vascular associated smooth muscle cell proliferation) PMID:19150885; ISO
- Mir222 (microRNA 222): involved in, IDA (has input UniProtKB:Q69DC1; regulates vascular associated smooth muscle cell proliferation) PMID:19150885
- Mir29b-3 (microRNA mir-29b-3): involved in, IDA (has input Cdk2; occurs in intestinal epithelial cell) PMID:23904268; ISO
- Mir29b1 (microRNA 29b-1): involved in, IDA (has input Cdk2; occurs in intestinal epithelial cell) PMID:23904268; ISO
- Mir29b2 (microRNA 29b-2): involved in, IDA (has input Cdk2; occurs in intestinal epithelial cell) PMID:23904268; ISO
- Mir322 (microRNA 322): involved in, IDA (has input Stim1; occurs in aortic smooth muscle cell; has input Calu; occurs in aortic smooth muscle cell) PMID:23447642
- Mir322-2 (microRNA mir-322-2): involved in, IDA (has input Stim1; occurs in aortic smooth muscle cell; has input Calu; occurs in aortic smooth muscle cell) PMID:23447642
- Mirlet7b (microRNA let-7b): acts upstream of or within, ISO
- Mirlet7g (microRNA let-7g): acts upstream of or within, ISO | involved in, IDA (has input Olr1; occurs in smooth muscle cell of the pulmonary artery) PMID:28108289
- Trim71 (tripartite motif containing 71): involved in, ISS; ISO
- Wtip (WT1 interacting protein): involved in, IBA; IEA; ISO
- Zfp36 (zinc finger protein 36): involved in, ISS; ISO

Genes annotated directly: involved in, IEA; ISO (5):
Ago4, Rbm4, Ago1, Tnrc6a, Ago3

Genes annotated directly: involved in, ISO (73):
Eif4g1, Mir100, Mir101-2, Mir106a, Mir106b, Mir10b, Mir125b1, Mir125b2, Mir126a, Mir128-1, Mir128-2, Mir132, Mir133b, Mir134, Mir135b, Mir138-1, Mir138-2, Mir141, Mir144, Mir146a, Mir148a, Mir148b, Mir16-2, Mir17, Mir181a-1,
Mir181a2, Mir181b1, Mir181b2, Mir181d, Mir19b1, Mir19b2, Mir200b, Mir200c, Mir204, Mir205, Mir208a, Mir20a, Mir210, Mir212, Mir214, Mir218-1, Mir218-2, Mir24-1, Mir24-2, Mir26b, Mir27a, Mir27b, Mir28, Mir298, Mir299a,
Mir29a, Mir31, Mir345, Mir346, Mir365b, Mir499a, Mir503, Mir503-2, Mir874, Mir875, Mir877, Mir9-1, Mir9-2, Mir9-3, Mir92a1, Mir92a2, Mir96, Mir98, Mirlet7a-2, Mirlet7a1, Mirlet7c-1, Mirlet7c-2, Mirlet7i

Genes annotated directly: acts upstream of positive effect, ISO (4):
Eif4e2, Eif4enif1, Ddx6, Tnrc6b

Identifier: GO:0035278
Synonyms: down regulation of translation involved in gene silencing by miRNA; down-regulation of translation involved in gene silencing by miRNA; downregulation of translation involved in gene silencing by miRNA; gene silencing by miRNA, negative regulation of translation; miRNA mediated inhibition of translation; negative regulation of translation involved in gene silencing by microRNA
Parent terms: is a negative regulation of translation; is a miRNA-mediated post-transcriptional gene silencing
